# GSX2 (GS homeobox 2)

Organism: Homo sapiens
Source: ChEA3 tissue library, cervix
Content: genes co-expressed with the factor in samples of this tissue

Co-expressed genes (300):
OR6C68 RP11-378I6.3 SEPTIN7P4 OR52J2P TBC1D3P7 OR7E115P RP11-367J7.4 AKAIN1 RP11-552E4.2 NIPA2P5 SGO1P2 AC019185.2 CTD-2533K21.3 ENPP7P11 GS1-590J6.2 RP11-276H19.4 RP11-46B11.2 MTCO1P27 MAP2K1P1 ELOCP32 OR7E108P TRIM51 RP11-472F14.4 SSU72L2 MTND5P6
KRTAP2-4 CCNB1IP1P3 CTB-161M19.1 IFNL3P1 RNASE11 TUBB1P1 CTB-52I2.3 TRAV29DV5 RPS17P11 LL0XNC01-116E7.4 RPL36AP6 TUBB8P10 RP1-212G6.4 CHCHD4P2 AC005229.5 TEX13A SEPTIN7P5 DEFA8P SAR1AP1 KRT125P RPEP6 SPATA31A5 KRTAP4-9 OR1J4 AC011816.1
SPATA31A1 GEMIN8P3 RP11-318I4.2 BIN2P1 RIGI CMPK2 RP11-564C24.1 FRG2EP FXYD6P2 RP11-259P6.3 OR10A2 CEACAMP9 IFNL4 FBXO36P1 IFI44 UBE2U CSHL1 OR7E154P TRGV7 RPL31P40 RP5-862K6.4 PARP9 ZP4 PMAIP1 STAT1
COX4I2 CST11 HERC6 RP11-440D17.6 CLTRN RP11-351I21.6 DDX60 OR7E91P RP11-310E22.6 RP11-402P6.13 AC013268.4 OR7E16P MTCO3P40 OASL COX6CP4 RFPL4AL1 OR7E35P RP11-299A16.1 RP11-534L6.3 MSMB AC138517.4 RPL37P25 AC116050.1 CXCL8 RP3-452M16.1
ATP5MC1P1 RP3-400B16.2 IFIT1 USP18 RP11-3J11.1 RP11-322A17.1 RP11-50I19.1 TDRD7 DTX3L GMNC OR2L1P VDAC2P2 RP11-959I15.1 OR2L3 OAS2 TMEM244 ARL2BPP2 RP11-345J4.1 SERPINA6 SP100 RP11-934B9.3 KRT223P PPIAP26 RP11-210H10__A.1 IL1A
BTF3L4P3 PRSS59P NKX1-1 CTB-167G5.7 NOCT RP1-232L24.2 AC092580.1 SERPINA11 MX1 IFNL1 RP11-429H5.1 RPLP0P11 KRT16P4 PGLYRP2 IFIT5 PHB1P11 TNFAIP3 UGT3A2 BTG4 SDC4 RP1-209B5.2 SOHLH1 NPFFR2 KPLCE KCTD9P6
RBBP4P3 UBL5P4 CXCL11 IFIH1 FAM110C USP41P HNRNPCL4 FOXO1B ZNF670 MTHFD2P7 LCE3E RBM11 IFIT3 ESM1 RP11-83M16.1 YWHAZP8 AC097711.1 RP11-269C4.1 SPCS2P1 SNAI2 AC018892.3 RP11-529G21.3 EIF2AK2 RP11-416N13.1 AE000658.25
H2AZP5 RP11-136I13.1 ZNF697 IFI16 RPS7P2 PDYN CTB-60B18.17 PAICSP3 MTND1P22 RPL12P48 IQCJ AC019129.1 ENTR1P1 IFNK TRBV12-4 DHX58 MRGPRX2 LYPLA1P3 AC009237.10 CTAGE10P CNOT7P2 GLYATL1P4 TUBB3P1 SAMD9 RP11-15B17.2
GOLGA6C BATF2 RTL9 RP11-109G23.1 RP5-1024G6.9 BNIP3P22 TFAP2D OLFM3 ADORA2BP1 ENKUR KB-1589B1.4 SEL1L2 C6orf15 PNRC2P1 MAST4 IFNL2 SLFN5 IFIT2 RPL23AP29 RP11-341B24.3 PARP14 RPL29P19 CXCL2 INHBA VEGFC
TP53TG3E IFI44L SPATA31A3 CTB-60B18.15 AC006326.3 CLNS1AP1 RP11-359H18.2 BNIP3P24 ZDHHC4P1 RPL36AP40 BLZF1 IGHV1OR15-6 PRL MC3R RPS3AP23 GBP7 CXCL1 KLF6 AC016716.1 HERC5 RP1-3E10.2 TBC1D21 HSH2D TIPARP SLC25A6P5
SOX30 RP11-665E10.5 MIX23P1 RP11-560B16.5 HAO1 CYP2J2 MLC1 IL24 FAM90A11 RPL23AP84 SP110 MAP4K4 BMAL2 RP4-641G12.3 CXCL3 IRF9 N4BP1 LGI2 TPI1P3 BRD7P6 RPL23AP28 NEURL3 MB21D2 DDX60L MRPS17P9
IFNL3 AQP7P3 HTR4 DPPA5 AC006026.9 WNT16 RP11-483E23.2 CH25H RP11-468H14.1 ENPP2 RP11-1E1.2 CCDC184 IL1R1 DPEP3 RNF19B RP11-758I14.3 BTF3P4 C6orf58 DUXB SEM1P1 CSF2 SLC9A3P2 PTCHD3 RP11-295P22.2 LKAAEAR1
